Hyperinsulinism diffuse
Homo sapiens, Enrichr library Rare Diseases GeneRIF Gene Lists

Set type: genes associated with a disease
Resource: https://www.ncbi.nlm.nih.gov/gene/about-generif

Genes (13):
- ABCC8 (ATP binding cassette subfamily C member 8)
- DDC (dopa decarboxylase)
- DGUOK (deoxyguanosine kinase)
- DPP4 (dipeptidyl peptidase 4)
- EGF (epidermal growth factor)
- EGFR (epidermal growth factor receptor)
- HADH (hydroxyacyl-CoA dehydrogenase)
- INS (insulin)
- KCNJ11 (potassium inwardly rectifying channel subfamily J member 11)
- PNPLA2 (patatin like domain 2, triacylglycerol lipase)
- PREX2 (phosphatidylinositol-3,4,5-trisphosphate dependent Rac exchange factor 2)
- PTEN (phosphatase and tensin homolog)
- SPINK1 (serine peptidase inhibitor Kazal type 1)
